Prostate_Zhang06_15genes
Homo sapiens, GeneSigDB

Table 1. Effects of bFGF on the changes in HUVEC gene expression induced by cleaved antithrombin

Tissue: Prostate
Study organism: Human
Platform: Custom cDNA Array
Source paper: PMID 16707426, Table11

Genes (15):
- APC (APC regulator of Wnt signaling pathway)
- APOA1 (apolipoprotein A1)
- CASP3 (caspase 3)
- CDCA3 (cell division cycle associated 3)
- CYP11B1 (cytochrome P450 family 11 subfamily B member 1)
- EGR1 (early growth response 1)
- FCER1G (Fc epsilon receptor Ig)
- GARIN1B (golgi associated RAB2 interactor 1B)
- GPR143 (G protein-coupled receptor 143)
- HIPK2 (homeodomain interacting protein kinase 2)
- HSPG2 (heparan sulfate proteoglycan 2)
- IGFBP1 (insulin like growth factor binding protein 1)
- IGLL1 (immunoglobulin lambda like polypeptide 1)
- NIN (ninein)
- PCSK2 (proprotein convertase subtilisin/kexin type 2)
